Signature: Leukemia_Ueno09_30genes_MostDownRegulated3Days
Species: Homo sapiens
Database: GeneSigDB
Description: Supplementary Table S3. Thirty genes showing the most down-regulation at 3 days after PU.1 induction
Tissue: Leukemia
Study organism: Human
Platform: Illumina HumanWG 6 V1
Source paper: PMID 19749795, SuppTable31

Genes (25):
ITGAE, H4C3, CYP26A1, QPCT, TFDP1, GLG1, MYRFL, S100A4, MYBL2, PLP2, ITM2C, BIRC5, UBE2J1, TK1, ATL3, UHRF1, PRR11, CCK, SDC1, DHFR, E2F2, MLEC, CD28, RFLNB, NMU
